ZNF180 (zinc finger protein 180)
Homo sapiens, ChEA3, GTEx co-expression library

Content: the 300 genes whose expression follows the factor's most closely across GTEx samples

Co-expressed genes (300):
ZNF45, ZNF845, AASDH, ZNF225, ZNF816, ZBTB6, MTERF1, DBR1, ZNF155, BCDIN3D, SCYL3, NOL11, ZNF14, ZNF557, EXO5, FASTKD3, ZNF619, METTL18, MED17, PALB2, CWC22, ZNF468, ZNF813, SLC30A6, METTL14,
ZNF765, ZNF224, TEFM, TGS1, ZNF28, ZNF530, CDC23, METTL25, ZBTB24, WDR89, TAF2, ZNF416, MYNN, SIKE1, ZNF699, ZNF674, FSAF1, ZSCAN25, NUP54, KRR1, ZSCAN12, TIRAP, PRIMPOL, PSMD5, ZNF799,
GPATCH1, ZNF701, CHAMP1, TRAPPC11, UTP23, SMG8, WDR36, ZNF134, ZNF669, ZCCHC9, KIN, ASTE1, CSTF1, MED1, ETAA1, GTPBP10, ALG10, ORC5, ZCCHC4, ZNF564, ZNF383, ALG11, CASP8AP2, GTF3C3, SPTY2D1,
ZNF268, ZNF284, ZNF543, ING3, RBAK, VIRMA, ZNF613, ZNF77, ZNF830, ALG10B, ZNF670-ZNF695, ZNF350, ASB7, AIRIM, EIF2B1, HELQ, LATS1, SAAL1, TRPM7, ZNF852, LCMT2, SERPINE3, ALKBH8, ZNF264, PGBD4,
EXOSC2, ZNF623, NVL, ZNF79, SMARCAD1, PGGT1B, PAXIP1-AS2, RIOK2, CTDSPL2, ABRAXAS2, ZNF616, FAM133B, ZNF317, ZSCAN22, RBM27, RMI1, RFC5, CTCF, MED6, ZNF502, API5, FBXO48, ZNF490, ZNF7, QTRT2,
OBI1, IREB2, SMCR8, NME6, GOSR1, ATF1, ZNF283, ZXDA, TRMT61B, POLR2B, DDX46, ZNF790, DSCC1, ZNF567, GTF3C4, AFG2B, BLOC1S5, PARS2, SART3, MTX3, ZNF776, UBE4A, ZNF417, ZCCHC8, RBBP5,
KTI12, RAD18, MRE11, STAG1, C15orf40, ZNF223, ZNF235, DUSP12, TYW5, FPGT, ZNF17, MTO1, NKAPP1, ZKSCAN3, ZNF26, ZNF625, NUP37, RAMAC, ZNF550, MED23, ZNF221, SASS6, ZNF627, HAUS3, RAD50,
NSMAF, ANAPC1, PARG, ELAC1, ZNF136, FBXO22, AP3M1, WDCP, PUS10, ZNF253, NPAT, YARS2, PGBD2, KBTBD4, ZKSCAN4, ZNF234, MCM3AP-AS1, TNPO3, CDK13, TTC27, ZMYM1, ZSCAN20, EPC1, SEC23IP, ZNF805,
NUP160, ZNF66, PRPF40A, ZNF322, GTF2H2C, NRDE2, SNRNP48, CENPBD1P, KLHL28, XRCC5, ZSWIM3, AP4E1, UTP15, TUBGCP3, ALG6, UMPS, BORA, SUZ12, HAUS1, GTF2E1, ZNF430, ABT1, BICRAL, NOL8, PPM1D,
ZNF780A, ZNF597, ALKBH1, ZNF850, ZSWIM1, GTF2H1, ELMOD2, PBRM1, CYB5R5, ZNF148, ZNF561, TENT2, MRM2, TGFBRAP1, ZNF526, HPS6, RBL1, NANP, KDM4A, ZNF823, DHX33, LCORL, ZNF12, DDX55, BRCC3,
YME1L1, ZNF485, SLX4IP, BLOC1S4, EIF2A, MTDH, SLC35E2A, LIPT1, CRNKL1, THAP1, UBL7-DT, FIGNL1, KLHL9, INO80, ZNF654, LTN1, ZNF611, DCLRE1C, CCDC142, COMMD2, PWWP2A, POP1, MTBP, ZNF786, ZNF782,
NUP153, DEK, FBXO5, QNG1, SKIC3, THAP6, METTL4, ZNF501, DUSP11, PAXIP1, PRIM1, TRIP11, CTR9, TAF1A, CEPT1, FDXACB1, CHD9, ZCCHC7, WASHC4, ZKSCAN7, ZNF527, CST3, CCDC71, PYROXD1, PDS5A
